# integral component of organelle membrane

Organism: Homo sapiens
Source: miEAA, miRPathDB GO Cellular component mature

microRNAs (3):
hsa-miR-27a-3p, hsa-miR-324-3p, hsa-miR-6872-3p
